Disease: Wolff-Parkinson-White syndrome
Species: Rattus norvegicus
Database: Rat Genome Database disease ontology annotations
Description: A form of ventricular pre-excitation characterized by a short PR interval and a long QRS interval with a delta wave. In this syndrome, atrial impulses are abnormally conducted to the HEART VENTRICLES via an ACCESSORY CONDUCTING PATHWAY that is located between the wall of the right or left atria and the ventricles, also known as a BUNDLE OF KENT. The inherited form can be caused by mutation of PRKAG2 gene encoding a gamma-2 regulatory subunit of AMP-activated protein kinase.
Identifier: DOID:384
Synonyms: anomalous atrioventricular excitation; anomalous A-V excitation; anomalous ventricular excitation syndrome; Auriculoventricular Accessory Pathway Syndrome; False Bundle-Branch Block Syndrome; Ventricular Pre-Excitation with Arrhythmia
Parent terms: is a heart conduction disease; is a congenital heart disease; is a Pre-Excitation Syndromes
Evidence codes: ISO sequence orthology; ISS sequence or structural similarity

Genes annotated directly (35):
- Jup (junction plakoglobin): ISO from ClinVar PMID:25741868; ISO from ClinVar PMID:27532257
- Map3k7 (mitogen activated protein kinase kinase kinase 7): ISS from MouseDO
- Bmpr1a (bone morphogenetic protein receptor type 1A): ISS from MouseDO
- Pdzd7 (PDZ domain containing 7): ISO from ClinVar PMID:20440071
- Prdm16 (PR/SET domain 16): ISO from ClinVar PMID:25741868
- Celsr2 (cadherin, EGF LAG seven-pass G-type receptor 2): ISO from ClinVar PMID:32641753
- Scn5a (sodium voltage-gated channel alpha subunit 5): ISO from ClinVar PMID:18752142
- Sgcd (sarcoglycan, delta): ISO from ClinVar PMID:23861362
- Prkag2 (protein kinase AMP-activated non-catalytic subunit gamma 2): ISO from CTD; ISO from OMIM; ISO from ClinVar PMID:10355918; 4 more
- Dsp (desmoplakin): ISO from ClinVar PMID:25741868
- Gpd1l (glycerol-3-phosphate dehydrogenase 1 like): ISO from ClinVar PMID:25741868
- Pclo (piccolo (presynaptic cytomatrix protein)): ISO from ClinVar PMID:25741868
- Tbx5 (T-box transcription factor 5): ISO from ClinVar PMID:25741868
- Tgfbr2 (transforming growth factor, beta receptor 2): ISO from ClinVar PMID:18781618
- Flna (filamin A): ISO from ClinVar PMID:25741868
- Ryr2 (ryanodine receptor 2): ISO from ClinVar PMID:24033266; ISO from ClinVar PMID:25041964
- Casq2 (calsequestrin 2): ISO from ClinVar PMID:18684293
- Kcnh2 (potassium voltage-gated channel subfamily H member 2): ISO from ClinVar PMID:10753933
- Nodal (nodal growth differentiation factor): ISO from ClinVar PMID:19064609
- Trpm4 (transient receptor potential cation channel, subfamily M, member 4): ISO from ClinVar PMID:25741868
- Flnc (filamin C): ISO from ClinVar PMID:25741868
- Vcl (vinculin): ISO from ClinVar PMID:25741868
- Ank2 (ankyrin 2): ISO from ClinVar PMID:28191889; ISO from ClinVar PMID:28492532
- Cacna1e (calcium voltage-gated channel subunit alpha1 E): ISO from ClinVar PMID:28492532
- Dcaf17 (DDB1 and CUL4 associated factor 17): ISO from ClinVar PMID:25741868
- Actn2 (actinin alpha 2): ISO from ClinVar PMID:28492532
- Akap9 (A-kinase anchoring protein 9): ISO from ClinVar PMID:22584458
- Myh7 (myosin heavy chain 7): ISO from ClinVar PMID:12749056
- Lama4 (laminin subunit alpha 4): ISO from ClinVar PMID:23861362
- Mybpc3 (myosin binding protein C3): ISO from ClinVar PMID:16858239; ISO from ClinVar PMID:25741868
- Cacna1c (calcium voltage-gated channel subunit alpha1 C): ISO from ClinVar PMID:25741868
- Setd5 (SET domain containing 5): ISO from ClinVar PMID:25741868
- Tnni3 (troponin I3, cardiac type): ISO from ClinVar PMID:11815426; ISO from ClinVar PMID:25741868
- Myh6 (myosin heavy chain 6): ISO PMID:26284702; ISO from ClinVar PMID:28492532
- Snta1 (syntrophin, alpha 1): ISO from ClinVar PMID:23631430

Genes annotated directly: ISO from ClinVar (14):
Kcnj2 Lamc1 Dpp6 Myrf Gja5 Rph3a Rbm20 Pitx2 Fnip1 Nebl Abcc9 Ttc39a Rhbdf1 Wwp1
